# GO0032959 inositol trisphosphate biosynthetic process

Organism: Homo sapiens
Source: miEAA, miRWalk GO mature

microRNAs (8):
- hsa-miR-1260b
- hsa-miR-1914-3p
- hsa-miR-26b-5p
- hsa-miR-335-5p
- hsa-miR-34a-5p
- hsa-miR-744-3p
- hsa-miR-769-5p
- hsa-miR-92a-3p
